PMC2263127-pone.0001816.s002.xls-Terms With Genes Myc Up Coller-Title
Homo sapiens, Enrichr library Rummagene signatures

Study: PMC2263127
Set type: gene sets mined from supplementary tables of open-access papers
Resource: https://rummagene.com/

Labelled up (288):
AAMP ACADM ACAT1 ACO1 ADH1A ADH1B ADH1C ADH4 AHCY AHR AIMP1 AKR1B1 AKR1C1 AKR1C2 AKR1C3 AKR1C4 AKT1 AMD1 APOC3 APRT ARF1 ASS1 ATP12A ATP1A3 ATP2A2
ATP5F1A ATP5PF ATP5PO ATP8A2 BCKDHA BCL2 BCR BSG BTF3 C7 CALR CBR1 CCR3 CCT6A CCT8 CD1D CD55 CDC42EP1 CDKN2A CEACAM1 CEACAM5 CEACAM6 CEACAM7 CEBPG CEBPZ
CKS2 CLCN4 CNR1 COG2 COL14A1 COX7B CPA2 CSE1L CSK CSNK1D CXCL9 CYFIP2 CYP2A13 CYP2A6 CYP2A7 DHFR DHFR2 DNTT DPYD DUSP2 EEF1A1 EEF1A1P5 EEF1G EIF2S1 EIF4G1
EIF5A EIF5AL1 EPHB4 EPS15 ERCC1 ETF1 ETFA EXOSC7 F5 FBL FGFR1 FGFR2 FKBP1A FKBP1C FKBP4 FNTA FOXK2 FPR1 GABRR2 GAL GAPDH GART GLI3 GLIPR1 GLO1
GLP1R GLUL GNPDA1 GOT2 GPI GPR143 GPR4 GRM1 GRPEL1 GRPEL2 GRPR GTF2E1 GTF3A HDGF HLA-DRB1 HLA-DRB3 HLA-DRB4 HLA-DRB5 HMGA1 HMGCS1 HNRNPA2B1 HNRNPAB HNRNPF HSPA4 HSPA9
HSPD1 IARS1 IDH3A IFNA1 IFNA10 IFNA13 IFNA14 IFNA16 IFNA17 IFNA2 IFNA21 IFNA4 IFNA5 IFNA6 IFNA7 IFNA8 IGF1R IGF2R IGFBP2 IGHMBP2 IL1B IMPDH2 INPP1 ITGB1 ITPKB
IVD KRT15 KRT18 LGALS1 LHX2 LIPA LONP1 LSM2 LTA4H LTBP1 LYN M6PR MAOB MAP2K3 MCM3 MEOX2 MFAP1 MIF MKI67 MMP12 MMRN1 MPI MRPL19 MTA1 MTREX
MYH7 MYH9 MYO5A NAB2 NAMPT NCBP2 NCBP2L NME1 NOLC1 NPR3 NR3C1 NR4A3 NUBP1 NUP153 NUP93 OAS3 ODC1 PAPPA PCBD1 PCNA PCSK2 PDGFB PDHA1 PGAM1 PGAM4
PGK1 PLEK PLK2 PMPCA PMS2 POU2F2 PPARA PPBP PRKDC PROS1 PSG1 PSG3 PSG4 PSG6 PSG7 PSG8 PSG9 PSMB5 PTGS1 PTMA RBM25 RBMX RBP3 RET RFX3
RPA1 RPL17 RPL27 RPL4 RPL7A RPL9 RPLP0 RPLP0P6 RPLP1 RPLP2 RPS11 RPS16 RPS5 RPSA RPSA2 RRS1 S100A10 SAA4 SELP SET SETSIP SF3B3 SFPQ SFTPA1 SFTPA2
SKI SLC16A1 SLC1A1 SLC25A3 SLC25A4 SLC39A14 SLC4A3 SLC7A5 SNRPB SNRPD1 SOD2 SORD SP2 SRSF1 SSB SSRP1 STIP1 SULT1E1 SYP TACR1 TAF1 TAF1L TF TFAM TFDP1
TFDP3 TFRC TP53 TST TXN TXNRD1 UBE2S UBE3C UMPS USP8 VDAC1 VRK2 YBX3
